Organism: Homo sapiens
Source: Harmonizome dataset GeneRIF Biological Term Annotations
Set type: biological term
Association: gene-biological term associations from literature-supported statements describing functions of genes
Measurement: association by literature curation

Genes (17):
UCP3, NFATC4, RPS6KA3, ADIPOR2, DYSF, SLC27A1, NKX2-5, ADIPOR1, PPP1R9B, ZBED6, IRS1, TBX5, MSTN, GATA4, ARHGAP26, MTOR, PPARD

Set: myotube
A developmental stage of a muscle fiber composed of a syncytium formed by fusion of myoblasts. (BRENDA Tissue and Enzyme Source Ontology, BTO_0001760)
